microRNA set: GO0070527 platelet aggregation
Species: Homo sapiens
Database: miEAA, miRWalk GO mature

microRNAs (22):
hsa-miR-7-5p, hsa-miR-25-3p, hsa-miR-335-5p, hsa-miR-148b-3p, hsa-miR-30c-5p, hsa-miR-378a-3p, hsa-miR-15a-5p, hsa-let-7b-5p, hsa-miR-132-3p, hsa-miR-103a-3p, hsa-miR-124-3p, hsa-miR-204-5p, hsa-miR-1-3p, hsa-miR-181a-5p, hsa-miR-26b-5p, hsa-let-7a-5p, hsa-miR-140-5p, hsa-miR-16-5p, hsa-miR-98-5p, hsa-miR-34a-5p, hsa-miR-15b-5p, hsa-miR-128-3p
